Gene set: GOBP_CELLULAR_PROCESS_INVOLVED_IN_REPRODUCTION_IN_MULTICELLULAR_ORGANISM
Species: Mus musculus
Database: MSigDB 2026.2.Mm, GO biological process
Description: cellular process involved in reproduction in multicellular organism
Exact source: GO:0022412

Members (561):
Catsperg2, H2bc1, Dcst1, Mkks, Ctnnb1, Spaca3, Dcaf17, Pde3a, Pygo1, Rnf17, Ccnb1, Tdrd1, Btbd35f26, Slx, Inhba, Tnp2, Cfap54, Tmprss12, Cdyl, Btbd35f23, Tmem95, Catsper3, Vps13b, Fam170a, Oca2,
Zmynd12, Iqcf1, Map7, Jam3, Pmfbp1, Dazl, Tbata, Trim28, Washc5, Fancg, Bcl2, Dnah7a, Stra8, Kash5, Dnmt3a, Kdm1b, Cfap20, Bmp8b, Inhbb, Kitl, Angpt2, Osbp2, Iho1, Selenof, Wee2,
Chd5, Zar1l, Rnase9, Dcaf13, Klhl10, Gm773, Rbm46, Zar1, Prm2, Ccdc28a, Bcas2, Tm9sf5, 1700013H16Rik, Ythdc1, Spem1, Dld, Wnt4, Cylc1, Neurl1a, Xlr3b, Rfx2, Ptk2b, Prss43, Ptn, Slirp,
Tssk1, Sox3, Brip1, Gm20824, Pbp2, Btbd35f25, Iqcn, Dcst2, Bbs2, Catspere2, Rxfp2, Cabcoco1, Cep70, Tmem119, Catsper4, H1f9, Gm5934, Grb14, Xlr3a, Ccdc62, Prdm1, Agfg1, Mtor, Mfsd14a, Tpst2,
Gabrb3, Adam7, Galntl5, Majin, Sec23ip, Rnf8, Misfa, Vdac3, Hook1, Cfap43, Btbd35f18, Ddx25, Atm, Pabpc1l, Spam1, Tbpl1, Ccdc38, Cfap69, Zpbp2, Mcmdc2, Insl6, Ythdc2, Sbf1, Ttc12, Ccin,
Cfap53, Mecp2, Washc1, Ccnb1ip1, Tmf1, Cfap44, Hmgb2, Kat8, Rps6, Ereg, Spem3, Trip13, Gm6121, Celf1, Gm21294, Sycp1, Kcnq1ot1, Zfp830, Spink2, Ift88, Zfy2, Gm21996, Fam209, Tcp11x2, C2cd6,
Fbxo5, Piwil2, Lrrc46, Sun5, Runx1, Mycn, Aff4, Dnali1, Dnah7c, Ing2, Cylc2, Axdnd1, Sirt2, Mdk, Cfap47, Gdf9, Jam2, Calca, Gpr149, Dnah7b, Ift81, Sohlh2, Btbd35f22, Zfp37, Btbd35f16,
Btbd35f8, Armc12, Ptx3, Efcab9, Ehmt2, Ube2j1, Btbd35f17, Shb, Dnah3, Meig1, Ddx20, Nanos3, Fancb, Spo11, Cfap65, Zglp1, Septin14, Cfap57, Btbd35f13, Fndc8, Btbd35f21, Dnmt3l, Spink1, Fsip1, Semg1,
Smad5, Zmynd15, Nanos1, Ccdc146, Prss44, Alms1, Tpgs1, Mta2, Gsk3b, Garin5a, CK137956, Prmt7, Adad1, Btbd35f7, Gm20890, Gm28510, Ccdc178, Kdm3a, Cfap52, Frey1, Mos, Lyzl6, Epc1, Mamld1, AU040320,
Ttll1, Cep128, Spata46, Ythdf2, Pebp1, Chn2, Spaca5, Ercc1, Rara, Btbd35f1, Ccr6, Ica1l, Ddias, Dmrtc2, Cdkn1c, Slco6c1, Nppc, Msh2, Hspa2, Pde5a, Tdrd6, Tut4, Actl7a, Hexb, Btbd35f24,
Armc3, Btbd35f6, Cd9, Arid4a, Ropn1l, Drc7, Dynll1, Garin2, Btbd35f10, Cfap157, Ndn, Rps6ka2, Gm28961, Nsun7, Tnp1, Rhbdd1, Asz1, Cfap206, Dzip1, Dnhd1, Spaca1, Ift56, Fancc, Brca2, Iqcg,
Cyp51, Spdya, Mei4, Defb1, Garin4, Mei1, Ccdc42, Garin1b, Fshr, Sebox, Nphp1, Tdrkh, Hyal5, Aspm, Zp3, Bcl2l1, Tsga8, Cabyr, Spag16, Rec8, Adgrg2, 4930447C04Rik, Mycbpap, Bbs4, Aurka,
Ezhip, Prm1, Dnmt3b, Ctcf, Fscn3, Dmc1, Dnah1, Btbd35f29, Tnfaip6, Tmem262, Oosp2, Pik3ca, Rnf2, Cfap97d1, Tssk3, Dmrt1, Prkaca, Spinkl, Edn1, Ccdc159, Cntrl, Gm28102, Slc26a6, H2al2a, Gm2012,
Eed, Ihh, Tcp11, Stau2, Tssk4, Mns1, Ybx2, Pdcl2, Kit, Wt1, Agfg2, Fxr1, Zbtb16, Adgb, Pank2, Catsper1, Xlr5b, Pla2g3, Terb2, Catsperb, Ube2b, Bmp8a, Gm21858, Slc26a3, Nup210l,
Catsperz, Brdt, Prdm14, Armc2, Gmcl1, H1f7, Gm20911, Cfap61, Mfsd6l, Mlh1, Zpbp, Pln, Pafah1b1, Rec114, Nsun2, Rab1a, Zdbf2, Prss42, Ddx4, Cxcr4, Retn, Dpy19l2, 3830403N18Rik, Eqtn, Ccdc181,
Piwil1, Tdrd7, Btbd35f12, Adad2, Gli1, Pfn4, Slc9a8, Lyzl4, Adam1a, Mettl3, Gsk3a, Adrm1, Poc1b, Tbc1d21, Bsph1, Catsperd, 4930451I11Rik, Btbd35f2, Pdilt, Pygo2, Cib1, Xlr5c, Spef2, Sohlh1, Slxl1,
Spag6l, Fer, Tubg1, Lin28a, Cfap119, Vps54, Gm5935, Fzd4, Gm4297, Taf7l, Zfp42, Strbp, Abhd2, Xlr3c, Tut7, Rab24, Pcsk4, Stk11, Llcfc1, Xlr, Wdr54, Btbd35f14, Tial1, Gm20820, Ttc21a,
Bnc1, Septin4, Gm5168, Gm21095, Spata16, Yif1b, Acvr1, Ctcfl, Bmpr1b, Ropn1, Catspere1, Meiosin, Amh, Stau1, Sufu, Glipr1l1, Gm10488, Gm5169, Tmem249, Bbof1, Igf1, Cep112, Rsph1, Actl9, Pithd1,
Bsph2, Acrbp, Gopc, Izumo1r, Insl3, Gm29866, Tdrd12, Btbd35f27, Ppp2r1a, Gm28919, Izumo3, Bax, Tssk6, Fer1l5, Garin3, Ddx6, Spaca6, Bmp4, Zfx, Gk2, Gm1993, Catsper2, Sox30, Asb7, Pld6,
Gm29276, Qki, Fndc3a, Nectin2, Dnah12, Npr2, Cxcl12, Etv5, Arid4b, Tdrd5, Akt1, Bscl2, Mfn2, Cep57, Fmn2, Mast2, Smchd1, Gm14525, Fsip2, Btbd35f28, Spesp1, Xlr5a, Plcb1, Ednra, Lsm14b,
Btbd35f15, Nanos2, Oog1, Tbc1d20, Slc22a14, Zfp57, Eif4g3, Gnas, Tarbp2, Ccdc183, Cep131, Tuba8, Cftr, Stk33, Rsph6a, Npm2, Garin5b, Foxo3, Psme4, Cep78, Tssk2, Nme5, Ccdc188, Ptch1, Cdc25b,
Cfap70, Dhh, Klc3, Kmt2d, Svs3a, Tnk2, Izumo1, Ccdc63, Six5, Sppl2c, Ttll5, Spag17, Gm29554, Sycp3, Dnd1, Dsp, Meioc, Src, Rimbp3, Cfap58, Xlr4a, Hormad1, Pacrg, Marf1, Garin1a,
Ccdc136, Septin12, Ccer1, Drc1, Kat5, Lgr5, Xlr4b, Rps6kb1, Gm2030, Capza3, Gm21117
